Pulmonary Emphysema
Homo sapiens, DisGeNET, all sources

UMLS: C0034067
Class: Disease or Syndrome

Score 0.3 or more (17):
SERPINA1, ELN, MMP9, MMP12, TNF, EPHX1, TGFB1, MMP2, HMOX1, ITGB6, AGER, CYP2A6, SMAD3, TGFB2, TGFB3, TGFBR1, TGFBR2

Score 0.1 to 0.3 (11):
BICD1, SNRPF, PPT2, ELANE, GABPA, IL6, MMP1, NFE2L2, VEGFA, COPD, PPT2-EGFL8

Score below 0.1, mostly text-mined (324):
SFTPD IFNG IL1B IL13 SERPINA13P SERPING1 CFTR EGFR IL17A CXCL8 KDR PGF TP53 SIRT1 FEV PLF SERPINA3 CASP3 CDKN2A CHRNA3 EGR1 FBN1 FUT8 GSTM1 HDAC2
HIF1A LOX SERPINE2 CCL2 TLR4 LTBP4 KL FAM13A A2M ABCA3 PARP1 ADRB2 ANGPT1 CASP1 ENTPD1 CHI3L1 CRP CTSS F2R FGF7 FOXO3 MTOR GCG GSTP1 H2AX
HGF IL18 ITGAX LOXL2 EPCAM MMP10 MMP14 GNE NOS2 PPARG PRTN3 PTEN MOK S100A8 CX3CL1 SFTPC STAT3 TERT TIMP1 TIMP2 TIMP3 TM7SF2 VCP FOSL1 ATP6V0A2
CADM1 CD274 HHIP MMP28 SESN2 NLRP3 FLCN H3P10 ABCA1 ACP3 ACVR1B AGT ALB ALDH2 AMFR APEX1 APOA1 FAS ATD BLVRA BMP1 BSG KLF9 C3 C3AR1
CASP9 CAT CAV1 CD14 CD34 CD74 CDK4 CEACAM5 CEACAM3 CEACAM7 TPP1 CNR1 VCAN CTNNB1 CTSE CX3CR1 CYP2B6 CYP26A1 ACE DDIT3 SLC26A3 DSP HBEGF GPR183 EGF
CELA1 MARK2 EPAS1 EPHX2 FBL FDPS FES FGFR1 FLNA FOS FOSB XRCC6 GLP1R GPX1 GRN GSTM2 GSTT1 GTF2H1 GZMB SERPIND1 HLA-DQB1 NR4A1 HPX HTC2 IGF1
IGFBP3 IGFBP5 IGFBP7 CCN1 IKBKB IL4 IL6ST IL10 IL16 IRF3 ITGAM JAK2 JUN JUNB JUND LCN1 LGALS9 LOXL1 LRP5 LTBP2 SMAD7 CD46 MDM2 MEFV MMP7
MPO MYD88 MYH10 NFE2 NFKB1 NOS1 NOS3 OAZ1 ORC4 SERPINE1 REG3A PCNA PDGFA PECAM1 ABCB1 SERPINI1 PIK3CA PLAGL2 PLTP PRCP MAPK3 PSG2 PSMC5 PTMA PTMAP4
PTPN6 PTPRO RHO RNF5 S100A4 CCL5 SFRP1 SFTPB SKP2 SLPI SMPD2 SMS SOAT1 SOD1 STAT6 TAFAZZIN TRBV20OR9-2 TERF2 TGFA TGFBR3 KLF10 NKX2-1 TLR2 TXN SCGB1A1
VDR XK TFEB NR0B2 MBTPS1 TNFSF10 ADAM9 IL18R1 ASAP2 NR1I2 SQSTM1 CH25H RGN XPR1 MSC AIMP1 NREP SLIT2 EIF2AK3 TBPL1 CLOCK KIF20B HDAC4 KEAP1 DNM1L
LRPPRC MPHOSPH10 FBLN5 CXCL13 KHDRBS1 LILRB1 MRPS30 PAPOLA ABHD2 FSTL1 PDAP1 TUSC2 NLRP1 NUP62 IL17RA ABI3BP PALD1 IL37 SIGLEC9 DEXI EFEMP2 SMARCAL1 CD207 ASAP1 FOXP3
RMDN1 DCTN4 GULP1 ISYNA1 TLR9 DDIT4 PGPEP1 MTPAP PRMT6 RMDN3 SYBU TDP1 APOM MAN1C1 PINK1 SLC52A2 EHMT1 SLC2A10 CLPTM1L LMAN2L CDT1 MAP1LC3B HDAC10 WNT3A IL33
DNER SFXN1 DBA2 ZNF816 PWAR1 COMMD1 RMDN2 AMOTL1 SGMS2 ZBTB7C PCSK9 CLEC4D NPSR1 MIR155 MIR15B MIR22 MIR223 MIR34C XRCC6P5 MIR133B ZGLP1 C20orf181 LINC-ROR PERCC1
